microRNA set: SYN1
Species: Homo sapiens
Database: miEAA, miRTarBase mature

microRNAs (1):
hsa-miR-335-5p
